# small GTPase binding

Organism: Mus musculus
Source: miEAA, miRPathDB GO Molecular function mature

microRNAs (1):
- mmu-miR-496a-3p
